GO term: Cdc42 GTPase complex
Species: Candida albicans SC5314
Database: Gene Ontology annotations
Description: A protein complex formed by the association of the small GTPase Cdc42 with additional proteins. In Schizosaccharomyces the complex contains the Cdc42, Ras1, Scd1, Scd2, andShk1 proteins, and functions in the Ras1-Scd GTPase signaling pathway.
Identifier: GO:0071521
Synonyms: Ras1-Scd1-Scd2-Cdc42-Shk1 complex
Parent terms: is a intracellular protein-containing complex; is a GTPase complex
Aspect: cellular component
Evidence codes: IEA electronic annotation

Genes annotated directly (2):
- CST20 (mitogen-activated protein kinase kinase kinase kinase): part of, IEA
- CDC42 (Rho family GTPase): part of, IEA
